Organism: Mus musculus
Source: MSigDB 2026.2.Mm, GO biological process

Members (34):
- Ahnak (AHNAK nucleoprotein)
- Ano5 (anoctamin 5)
- Anxa2 (annexin A2)
- Arl8b (ADP-ribosylation factor-like 8B)
- Casp1 (caspase 1)
- Casp7 (caspase 7)
- Cav3 (caveolin 3)
- Chmp1a (charged multivesicular body protein 1A)
- Chmp1b (charged multivesicular body protein 1B)
- Chmp2a (charged multivesicular body protein 2A)
- Chmp2b (charged multivesicular body protein 2B)
- Chmp3 (charged multivesicular body protein 3)
- Chmp4c (charged multivesicular body protein 4C)
- Chmp5 (charged multivesicular body protein 5)
- Chmp6 (charged multivesicular body protein 6)
- Chmp7 (charged multivesicular body protein 7)
- Dysf (dysferlin)
- Fer1l5 (fer-1 like family member 5)
- Gsdmd (gasdermin D)
- Gzmb (granzyme B)
- Gzmc (granzyme C)
- Myh10 (myosin, heavy polypeptide 10, non-muscle)
- Myh9 (myosin, heavy polypeptide 9, non-muscle)
- Myof (myoferlin)
- Prf1 (perforin 1 (pore forming protein))
- Rab3a (RAB3A, member RAS oncogene family)
- S100a10 (S100 calcium binding protein A10 (calpactin))
- Smpd1 (sphingomyelin phosphodiesterase 1, acid lysosomal)
- Syt11 (synaptotagmin XI)
- Syt7 (synaptotagmin VII)
- Sytl4 (synaptotagmin-like 4)
- Trim72 (tripartite motif-containing 72)
- Vps4a (vacuolar protein sorting 4A)
- Vps4b (vacuolar protein sorting 4B)

Gene set: GOBP_PLASMA_MEMBRANE_REPAIR
plasma membrane repair
Exact source: GO:0001778
